PILRB (Homo sapiens): relations recorded in MSigDB transcription factor motif sets

PILRB has its expression controlled by GABPA; GABPB2; GATA1; GATA3; LMO2; STAT5A; ZEB1.